Organism: Homo sapiens
Source: miEAA, miRWalk Diseases mature

microRNAs (43):
hsa-miR-105-5p, hsa-miR-223-3p, hsa-miR-98-5p, hsa-miR-10a-5p, hsa-let-7a-5p, hsa-miR-595, hsa-miR-146b-5p, hsa-miR-217-5p, hsa-miR-574-5p, hsa-miR-22-3p, hsa-miR-603, hsa-miR-146a-5p, hsa-miR-203a-3p, hsa-miR-126-3p, hsa-miR-29c-3p, hsa-miR-21-5p, hsa-miR-25-3p, hsa-miR-200a-3p, hsa-miR-532-5p, hsa-miR-221-3p, hsa-miR-107, hsa-let-7i-5p, hsa-miR-141-3p, hsa-miR-181b-5p, hsa-miR-9-5p,
hsa-let-7g-5p, hsa-miR-192-5p, hsa-miR-27b-3p, hsa-miR-626, hsa-miR-31-5p, hsa-miR-199a-5p, hsa-miR-181a-5p, hsa-let-7d-5p, hsa-miR-155-5p, hsa-miR-196a-5p, hsa-miR-195-5p, hsa-miR-19a-3p, hsa-miR-29b-3p, hsa-let-7f-5p, hsa-miR-483-3p, hsa-miR-7-5p, hsa-miR-769-5p, hsa-miR-19b-3p

microRNA set: Inflammation
